Organism: Homo sapiens
Source: Gene Ontology annotations
Aspect: molecular function
Further genes annotated only to more specific terms: 749
Evidence codes: IDA direct assay; IEA electronic annotation; ISS sequence or structural similarity; NAS non-traceable author statement; TAS traceable author statement

Genes annotated directly (6):
- LASP1 (LIM and SH3 protein 1): enables, ISS; IEA
- GJA1 (gap junction protein alpha 1): enables, IDA PMID:1696265
- ATP11B (ATPase phospholipid transporting 11B (putative)): enables, NAS PMID:11790799
- TRPV2 (transient receptor potential cation channel subfamily V member 2): enables, TAS PMID:10201375
- CACNG5 (calcium voltage-gated channel auxiliary subunit gamma 5): enables, TAS PMID:10613843
- PLP2 (proteolipid protein 2): enables, TAS PMID:9124532

Genes annotated directly: enables, IEA (8):
SFXN2, SLC5A5, S100A6, SLC5A6, SFXN1, SFXN3, SFXN4, SFXN5

GO term: monoatomic ion transmembrane transporter activity
Enables the transfer of an ion from one side of a membrane to the other.
Identifier: GO:0015075
Synonyms: ion transporter activity
Parent terms: is a transmembrane transporter activity
Child terms with annotated genes: monoatomic ion channel activity (436); monoatomic cation transmembrane transporter activity (652); monoatomic anion transmembrane transporter activity (140); active monoatomic ion transmembrane transporter activity (115)
